Disease: autosomal recessive intellectual developmental disorder 41
Species: Homo sapiens
Database: Alliance of Genome Resources disease annotations
Description: An autosomal recessive intellectual developmental disorder that has material basis in homozygous or compound heterozygous mutation in the KPTN gene on chromosome 19q13.
Identifier: DOID:0081206
Synonyms: KPTN-RELATED CONDITION; KPTN-RELATED DISORDERS; MACROCEPHALY-DEVELOPMENTAL DELAY SYNDROME; mental retardation, autosomal recessive 41; MRT41
Parent terms: is a autosomal recessive intellectual developmental disorder
Evidence codes: IAGP association of genotype and phenotype; IEA electronic annotation

Associated genes (1):
- KPTN (kaptin, actin binding protein): implicated via orthology, IEA based on Kptn (Mmu) | implicated, IAGP
